Organism: Mus musculus
Source: miEAA, GO Annotations indirect mature

microRNAs (5):
mmu-miR-381-3p, mmu-miR-467f, mmu-miR-539-3p, mmu-miR-669b-5p, mmu-miR-669m-3p

microRNA set: plasma lipoprotein particle assembly (GO:0034377)
